Organism: Homo sapiens
Source: Enrichr library lncHUB lncRNA Co-Expression
Set type: genes whose expression correlates most with the named gene across public RNA-seq samples
Resource: https://amp.pharm.mssm.edu/lnchub/

Genes (100):
ANKRD20A1, ANKRD20A4P, ANKRD36, ANKRD44, ARHGEF6, ATP8B4, BAHCC1, BAZ2B, C20orf203, C6orf163, CCDC200, CCDC57, CD160, CD244, CD38, CD84, CD96, CERKL, CHST12, CLEC12A, CLEC12B, CNTRL, CTSW, DOCK2, FAM217A,
GAB3, GOLGA8R, GPR174, GPR52, GRIFIN, GSX1, HSH2D, HTR1F, IKZF2, IL18RAP, ITGA4, ITM2A, KLHL33, KMT2C, LAT2, LPAR4, LRRC28, LRTM3, MCTP2, MED12L, MIS18BP1, MPHOSPH9, MYCBP2, MYO18B, N4BP2,
NKTR, NPIPB9, OR13C2, OR13C3, OR13C4, OR13C5, OR13C8, OR13C9, OR13D1, OR13F1, OR2AK2, OR2G2, OR2G3, OR2L5, OR2L8, OR52H1, OR52N1, OR52N5, OR56B1, OR5B21, P2RY10, PARP8, PDE7A, PPIP5K2, PRR23E,
PTEN, S100Z, SEPTIN6, SHPRH, SPDYE17, SPDYE8, SPDYE9, SUMO4, TAS2R13, TAS2R19, TAS2R20, TAS2R30, TAS2R31, TAS2R41, TAS2R43, TAS2R46, TAS2R9, TEC, TPP2, TSPAN16, TUT4, VPS13C, ZNF141, ZNF66, ZNF852

Gene list: LINC01949
